EBPL
Homo sapiens, miEAA, miRTarBase mature

microRNAs (6):
- hsa-miR-4691-3p
- hsa-miR-2355-5p
- hsa-miR-7106-3p
- hsa-miR-132-3p
- hsa-miR-140-3p
- hsa-miR-375-3p
